positive regulation of hydrolase activity (GO:0051345)
Danio rerio, FishEnrichr library GO Biological Process GeneRIF

Set type: genes linked to the term through PubMed papers that mention both

Genes (12):
192346, ambra1a, ambra1b, ctsba, gba1, gli1, gli2a, kif7, mir155, nfixa, prdm1a, sox6
